PNRC2
Homo sapiens, miEAA, NPInter mature

microRNAs (42):
hsa-miR-1283, hsa-miR-130a-3p, hsa-miR-130b-3p, hsa-miR-135a-5p, hsa-miR-135b-3p, hsa-miR-143-3p, hsa-miR-16-2-3p, hsa-miR-181a-3p, hsa-miR-181b-5p, hsa-miR-181c-3p, hsa-miR-181d-5p, hsa-miR-186-3p, hsa-miR-187-3p, hsa-miR-2054, hsa-miR-2110, hsa-miR-221-3p, hsa-miR-23a-3p, hsa-miR-23b-3p, hsa-miR-23c, hsa-miR-300, hsa-miR-3145-3p, hsa-miR-3146, hsa-miR-3148, hsa-miR-3153, hsa-miR-330-3p,
hsa-miR-380-3p, hsa-miR-381-3p, hsa-miR-4262, hsa-miR-4271, hsa-miR-4282, hsa-miR-484, hsa-miR-488-3p, hsa-miR-491-3p, hsa-miR-493-3p, hsa-miR-511-5p, hsa-miR-512-3p, hsa-miR-548v, hsa-miR-590-3p, hsa-miR-600, hsa-miR-629-3p, hsa-miR-892b, hsa-miR-96-3p
